# Lymph node_CT1_Centrocyte

Organism: Homo sapiens
Source: Harmonizome dataset HuBMAP ASCT+B Augmented with RNA-seq Coexpression
Set type: cell type
Association: gene-cell type associations from curated genetic association studies
Measurement: association by various assays and literature curation

Genes (11):
CD19, BCL2, CD27, CR2, CD38, MME, CXCR5, KRT20, CD83, MS4A1, BCL6
